Disease: Epilepsy, Absence
Species: Homo sapiens
Database: Comparative Toxicogenomics Database
Identifier: MESH:D004832

Marker or mechanism genes (7):
- GABRB3 (gamma-aminobutyric acid type A receptor subunit beta3): PMID 18514161
- CACNA1H (calcium voltage-gated channel subunit alpha1 H): OMIM 611942
- EFHC1 (EF-hand domain containing 1): OMIM 607631
- JRK (Jrk helix-turn-helix protein): PMID 11463517
- CACNA2D2 (calcium voltage-gated channel auxiliary subunit alpha2delta 2): PMID 14660671
- KCNK9 (potassium two pore domain channel subfamily K member 9): PMID 15781965
- CACNA1A (calcium voltage-gated channel subunit alpha1 A): PMID 17196942
